Organism: Gallus gallus
Source: miEAA, miRBase Seed family mature

microRNAs (1):
- gga-miR-12251-5p

microRNA set: AUGGCAA
